microRNA: hsa-miR-4766-3p
Species: Homo sapiens
Database: ENCORI (starBase), predicted sites supported by Argonaute CLIP-seq

Targets (338):
ALCAM, PDE7B, VTI1A, WSB1, RAP1GAP2, YTHDC1, CLINT1, TAF4, MDFIC, HTR2A, AFTPH, LNX2, MSL2, FBXW11, TNPO1, FEM1B, CASK, C5orf24, PDCD6IP, MAP1B, ZC3H12C, RBFOX1, EXOC8, MTFR1, CAMSAP2,
EBF2, PDS5B, CDC14B, DHX40, GALNT4, RUNX2, TET1, CTNNAL1, ADIPOR1, DDAH1, MOB1A, PLAG1, RASAL2, ZCCHC3, PCDHA8, UBE2R2, TOX3, MARCKS, PPARGC1A, FGFR1, ENAH, DHFR, MTERF1, PCDHA4, RBMS1,
SYDE2, APC, FAM3C, SLC30A6, CDK6, DCN, BPTF, ABCD3, SLC17A5, FAM91A1, UBE4A, POC1B-GALNT4, DIPK2A, NFIA, PRDX6, VKORC1L1, DOK6, CDH8, MRPS30, PCDHA3, CLASP1, MOSMO, WAPL, PCDHA6, ZBTB38,
PCDHAC2, RAPH1, MFSD1, MAPK14, HNRNPA1, PSMD4, LEPROT, PHLDB2, PEG10, VDAC1, SLC1A1, CDC50A, DST, IKZF2, C8orf44-SGK3, USP47, RC3H2, ARF4, ZCCHC8, UBA2, ONECUT2, PCDHAC1, ATP2A2, SLC5A3, AGO1,
ACTN2, PPIP5K2, PTPN4, VAPA, GABRA1, EFR3A, CADM2, SORT1, LNPEP, PCDHA9, SH3BGRL2, MZT1, FBXO32, NT5DC3, LCLAT1, GNAI3, UHMK1, WWTR1, KIF1C, PHF13, CASZ1, GUCY1A2, CLOCK, QSER1, AC069544.1,
ZFHX3, MEF2A, SEMA3A, NHSL1, CELF1, SNRNP40, ZFP30, RNF141, PPP6R3, GINS1, SMAD5, USP46, GRIA2, ADO, FHIP2A, CAMTA1, CLIC4, SH2B3, SAMTOR, DSE, ACAP2, LIN7C, ASAP1, ZBTB26, TGFB2,
HIPK3, ZMAT3, MBNL3, CMPK1, LEPROTL1, BNIP2, RIMKLB, TMEM182, FAT3, PCDHA13, TMEM144, TOP1, ARHGAP12, ENOPH1, FAM76B, ATP2B1, ZBTB43, AMD1, FRS2, PI4K2B, ABCA8, TMC5, MYO9A, STX3, CNTN1,
FAM135A, PTEN, PARP14, TMOD3, ANKRD52, SKIL, C9orf72, VPS26C, ADCY9, AL353671.1, TTN, EPM2AIP1, ANK2, ZNF304, PRKD3, NCOA1, STXBP6, C1orf21, RNF144B, SLC39A10, MAPK9, CCNL1, PHF3, AMMECR1, AC008695.1,
YAP1, RSBN1, PCDHA10, PPIL4, HERC3, RAB11A, RAD21, RIGI, SAT1, CNOT6L, GPR180, IQGAP1, TNFSF4, CCL2, RUNX1T1, ISCA1, ABHD17C, ADD3, NAB1, BAHD1, RNPS1, LGR4, RB1, RNMT, MCC,
WAC, BBX, STEAP2, NIPSNAP3B, RAPGEF6, IRS2, MED26, ZXDB, GRIN2A, MARCHF5, PRRC2C, PCDHA7, WWC2, WEE1, MKRN2, TCEAL9, VSNL1, SKAP2, RNF111, PTGFRN, ACVR2A, PLEKHA3, PTPRG, DPY19L1, IP6K2,
NR2F2, TLE3, SOCS6, MYOF, ZDHHC20, ARHGAP5, PCDHA5, NAA15, GINM1, HERPUD1, HELLS, MORC3, HIVEP2, POLR3G, CNN3, FBN2, NFAT5, EXT1, SOX6, SCYL2, FAF2, CAP2, ST6GALNAC3, ANKRD46, TMEM263,
PCDHA12, MAFG, ELL2, COL25A1, EEF1E1, PALLD, RBM12B, RNF6, LTBP2, STMP1, CPEB2, LSM11, SREK1, SRP14, STAU2, PTAR1, APPBP2, ZNF207, ANKLE2, UBR3, PCDHA2, DCAF12, TRAM1, RBM27, MTHFD2,
LRRC58, CUL5, PCDHA11, HMG20A, MACF1, ADH5, ZNF503, SETD7, CDKN1B, BACH1, YWHAG, FZD4, KTN1, FAM13C, PCDHA1, PKP4, MAP4K4, SPTSSA, MAF, FSTL3, SCCPDH, ARHGAP17, FOXJ3, CHM, PSMG1,
ZMIZ1, LAMP1, IREB2, NR4A2, SGK3, HNRNPD, TBL1XR1, ADGRL4, YY1, ATP6V1C1, ZNF536, USP6NL, STRN
